# Hereditary neuralgic amyotrophy

Organism: Homo sapiens
Source: Enrichr library Rare Diseases AutoRIF ARCHS4 Predictions
Set type: genes associated with a disease
Resource: https://amp.pharm.mssm.edu/geneshot/

Genes (200):
ABCC1 ABCD1 ACIN1 ACP2 AKT1 AKT1S1 ALDH4A1 ANAPC2 ANXA11 AP1B1 AP3D1 APH1A ARAP1 ARFGAP1 ARHGEF11 ARHGEF2 ATRN ATXN2L ATXN7L3 BAG6 BCL3 C4A CAPNS1 CAPZB CARM1
CCAR2 CCDC71 CD81 CDC37 CEBPB CENPB CERS2 CHMP4B CHPF2 CLASRP CLCN7 CLPTM1 CLUH CMTR1 CSNK1G2 CTDSP1 CTSZ DCAF15 DHX38 DLST DNAJC5 DNM2 DOT1L EHD1 EIF4G1
ELL EML3 EPOP ERF F2 FBRS FCGRT FLII FURIN GAA GAK GANAB GLUD1 GNAI2 GNB2 GRAMD1A GRINA GRN HDLBP HIRA ICAM1 IGF2R ILRUN INF2 INPPL1
INTS1 ISY1-RAB43 KDM5C KHNYN KHSRP KIAA2013 KLF16 LAMP1 LASP1 LONP1 LRP1 LRRC59 MAFG MAN2B1 MAPKAPK2 MED15 MGAT1 MGAT4B MINK1 MOGS MYH9 MYO9B NACC1 NAGLU NDST1
NECTIN2 NELFB NFE2L1 NFKB2 NINJ1 NOMO1 NOMO2 NOP9 NPLOC4 NUCB1 OGFR P4HB PACSIN2 PBX2 PC PCYT2 PFKFB3 PHRF1 PI4K2A PICALM PIEZO1 PIM3 PLEKHM2 PNPLA6 POR
PPARD PPIF PPP1R12C PPP6R1 PPP6R2 PRKCSH PRRC2A PSAP PSMD3 PTBP1 PTPN1 PTPN23 PXDC1 RAB35 RAB5C RAPGEF1 REXO1 RRBP1 RUSF1 SART1 SBF1 SBNO2 SCAF1 SCYL1 SDF4
SEC61A1 SEPTIN9 SIRPA SKIC2 SLC12A4 SLC38A10 SLC39A14 SLC39A7 SLC4A2 SMG5 SNX9 SPSB1 SRC STK40 STRN4 SUPT6H SURF4 SZRD1 TAOK2 TBC1D2B TBC1D9B TFE3 TGOLN2 TICAM1 TJP2
TLN1 TMBIM1 TMEM127 TMEM214 TMEM259 TMEM63B TNIP1 TOM1 TPCN1 TPD52L2 TRIM25 TRIP10 TSPAN4 U2AF2 UPF1 USF2 USP19 WDR1 WDR81 XAB2 ZC3H12A ZC3H7B ZDHHC5 ZNF865 ZSWIM8
